positive regulation of protein serine/threonine kinase activity
Rattus norvegicus, Gene Ontology annotations

Any process that increases the rate, frequency, or extent of protein serine/threonine kinase activity.

Identifier: GO:0071902
Parent terms: is a positive regulation of protein kinase activity; is a regulation of protein serine/threonine kinase activity
Child terms with annotated genes: positive regulation of MAP kinase activity (7); positive regulation of cyclin-dependent protein serine/threonine kinase activity (2); positive regulation of cAMP-dependent protein kinase activity (1)
Aspect: biological process
Evidence codes: IDA direct assay; IMP mutant phenotype; ISS sequence or structural similarity

Genes annotated directly (4):
- C1qtnf9 (C1q and TNF related 9): acts upstream of or within, IDA PMID:23842676; IMP PMID:23842676
- Cib1 (calcium and integrin binding 1): involved in, ISS
- Hmga2 (high mobility group AT-hook 2): involved in, ISS (has input DNA-dependent protein kinase complex; part of regulation of double-strand break repair via nonhomologous end joining)
- Rhoa (ras homolog family member A): involved in, ISS

Further genes annotated to more specific terms (10):
- Akap13 (A-kinase anchoring protein 13)
- Ceacam1 (CEA cell adhesion molecule 1)
- Fgd4 (FYVE, RhoGEF and PH domain containing 4)
- Map3k7 (mitogen activated protein kinase kinase kinase 7)
- Pdcd10 (programmed cell death 10)
- Pdgfb (platelet derived growth factor subunit B)
- Pdgfrb (platelet derived growth factor receptor beta)
- Psmd10 (proteasome 26S subunit, non-ATPase 10)
- Rapgef2 (Rap guanine nucleotide exchange factor 2)
- Spdya (speedy/RINGO cell cycle regulator family member A)
